Gene set: astrocytes
Species: Homo sapiens
Database: Harmonizome dataset BioGPS Cell Line Gene Expression Profiles
Set type: cell line
Association: gene-cell line associations by differential expression of gene across cell lines
Measurement: gene expression by microarray

High expression (618):
LHX2, ZNF286A, LIPG, SST, CDO1, PCDH17, ADGRL4, NAP1L3, KCNN1, KDR, PBXIP1, SOX2, GRIA1, NPY, LILRA5, GABRG3, MMP15, NDN, NES, ACTC1, ATP1B2, GPRASP3, GPC4, OR7E156P, ATP1A2,
MIP, ZPBP, NPAS3, NOX4, SLC4A3, MLC1, MN1, DNAI2, LMO1, CLTCL1, CACNB1, GABBR2, GAP43, PDLIM7, ZFAND3, MRTFA, TGFB2, PTMS, SEPTIN11, CHST10, ENC1, TPM2, GLRA2, PLD3, PALLD,
WDR1, LIMS1, TTLL1, MRC2, MYL6, WEE1, CYTH2, EFNB2, WSB1, ZNF629, CHAC1, SGPL1, MAP1LC3B, KLHL9, SORBS3, FLG, ZNF835, DLG1, CLASP1, FNBP1L, ATAT1, TAGLN, CCND2, CRH, ACTA1,
FOXG1, DEPP1, SEC14L5, HOPX, CXCL14, CORO2B, PDPN, DNALI1, ASCL1, KIF1A, SPPL2B, NR2E1, SGCG, GFAP, SCRG1, LTBP3, HERPUD1, FEZ1, BICD1, GPR27, CREB3, GRIK5, MAPK8IP1, ZNF532, CHKB,
CDH2, RNF41, REEP2, CNN2, PAX1, SIX3, ACTR10, ECE1, NECTIN2, APBB1, DAPK3, KLC2, FOXN3, FABP7, IGHG1, FEZ2, ZNF280D, CRYBA1, DBN1, TUBB2B, LMBR1L, NARS1, MBD1, WIZ, BPHL,
TSC22D2, ALDH4A1, FZD5, LTBP2, FERMT2, MAP4, EIF2B3, ATXN2, RCN1, NPR2, TSC22D3, RFXANK, MAS1, C6, CRMP1, NKX2-1, WSCD1, FRMD8, FAM110B, MEG3, THBS3, NACAD, CNR1, POU3F2, SOX11,
RBP1, BTG2, INSM1, OLIG2, PTPRZ1, TOM1L2, CPA2, PADI2, HTR1B, KIF5C, TBC1D29P, LHX3, ADA2, RASSF4, TEX13B, SPARCL1, FAIM2, TNFRSF10D, NLGN1, RNF146, LEPROTL1, POU3F3, OPCML, SUGP1, TNFRSF10B,
PKD1, DDA1, PRDX6, QKI, VEGFA, CHMP4A, SNX19, VGLL4, CDKN1A, SALL1, NISCH, LMCD1, SLC6A9, YIPF3, SLCO1A2, ACTA2, RAB5A, PPP1R14D, UROS, UBE2H, SMAD1, CSRP1, LUZP4, RPS6KA2, TSPAN5,
SNAPC3, NEK11, RPS4Y1, AP2A2, CSRP2, ZMAT3, IPO13, AGRN, FSD1, JAG1, WBP4, NOVA1, PLCD1, TRIM36, EFNB1, DRD5, DPYSL4, DACH1, TCEAL2, CNTNAP3B, CALCB, DCHS1, SLC34A2, CNN1, OLFML2A,
COL4A6, ALK, ZBTB48, CTNND2, NRCAM, GNG3, CCNP, ZNF516, LRRN3, ELP6, ZNF423, ADGRL3, DLK1, TRIM9, VPS37A, LAMP3, SPEG, TMBIM6, COL1A1, DPYSL3, ANKRD11, CTNNA1, MZF1, DENND2B, BMPR1A,
EEF1A1, RIC8B, APBA2, RCAN1, NFE2L1, MEGF8, CCNL2, TMEM9B, ROBO3, TLN1, FAM89B, RSU1, GPM6B, SLC1A5, GOSR2, TUBB3, SLC75A1, TRIM2, EIF4EBP1, SUPT7L, PSPH, ATG4A, LRRTM2, MUC8, RCN2,
ZNF580, FGF4, VLDLR, NACC2, TP53, ZYX, ARHGEF2, LBH, SIN3B, PCK2, LIN7B, NPRL3, CALD1, ATF4, PMEPA1, EFEMP2, CLASP2, SNW1, NEBL, KCTD15, STAMBP, UGGT2, KDM4A, SLC66A3, TOX,
HSPB6, DMBT1, WNT16, CXCL12, FZD3, AVPR1B, APOC4, CSDC2, DACT1, LYPD1, SPOCK2, SYT11, ALDH1L1, FAM135A, SYMPK, NNAT, FLNA, MFAP3L, RPL23AP7, IGFBP2, EIF1B, SOHLH2, CERK, PTN, RBM5,
LOC389906, TMEM267, NXN, ALS2CL, MAT2A, CDC42EP1, EML1, PSAT1, NLGN4X, TRIL, NFIB, MARS1, SDC3, SCN1A, FBXL12, MEIS2, PAM, IP6K2, PKD1P1, TEX11, PPP1R12A, SLC11A1, CELSR1, CHST7, NXPE3,
TUBA1A, SLIT3, GDF10, SELENOW, LLGL1, DDR1, MRNIP, FAM53C, ARID5B, AKIP1, ACP2, SH3BP4, CRIP2, FBXL2, BCL6, ZSCAN18, TGFB1I1, NOTCH3, USP9Y, CD2AP, HDAC9, ANK2, CAMTA2, PDE2A, SIRAL2,
SLC2A8, GPX7, COL8A1, F2, PALM, ABAT, SRF, PLXNB1, ID4, NUAK1, TPM1, APLP1, MUS81, CDH4, MDK, SERPINH1, TTTY15, ASNS, SNHG32, ARHGAP33, RIT1, B3GALNT1, VAMP2, BSG, CDC16,
TNFRSF10C, RHOC, FOSL2, BSDC1, USP22, RAMP3, MFAP2, GDI1, FKBP8, KIDINS220, TOPORS, MMP2, CALCOCO1, PRND, SARS1, PSAP, APLP2, FBXL5, TCTN1, SLC3A2, MFGE8, OGG1, UBXN2B, NHLH1, TRIB3,
KLC1, SPOCK1, KIF5A, LIN37, CLCN3, CYP4A11, CCL2, FOLR2, RNF38, TGFB3, BACH2, PDE1C, RPRM, PAX5, HLA-DRA, REC8, FRS3, LDB2, MRAS, BNC1, BST1, GPM6A, DCLK1, SH3BGR, TRAF3IP3,
ACOX3, SOSTDC1, VCL, ABHD4, EEF1G, ATP6V1G1, COLGALT2, HYAL2, TNFSF18, SLC7A11, TRIM45, CHL1, CD81, SACS, UTP14C, TCF12, VPS39, EYA4, GPRC5D, BEX4, EMX2, WWTR1, JRKL, ZNF79, DIXDC1,
FGFR3, IL33, CIRBP, SHOC2, MAP1B, LY6G6E, CLIP3, DYNC1I2, SETBP1, CNN3, CDK9, LMOD1, C6orf62, LRP1, KCNG1, LDLRAD4, IL12RB2, ATG9A, PELI2, FOXO1, EPB41L4A, E2F5, GATM, RAB11B, NUDT4,
MAP1A, NAA11, POMGNT1, OGA, PYGB, NGRN, CAPN5, SNHG14, SRI, DHTKD1, POGLUT1, SLIT2, PLA2G5, CSAD, MFAP5, ZNF711, ITGA7, DNAJC17, PAMR1, AGPAT4, LMO2, PAPPA, COL11A1, OCA2, PRKAB2,
PI15, ECM2, SLC20A2, ADAM12, CNR2, PRKX, MYL5, EDN1, XKR8, MARK4, OR2F1, PCSK5, SYNM, CHIC2, HNF4A, ADAM9, MALT1, DYRK1B, BIRC2, AKTIP, PGLS, KPNA6, EFEMP1, TPM4, AP1S2,
CRYZL1, BSCL2, WARS1, TMEM222, JAM2, SLC12A4, HARS1, TIMP3, SLC9D1, FAAP100, LIMA1, TMEM183A, WDR47, TAT, TOX4, RAPGEF3, ACTG2, DGCR8, CACNA1H, DMTF1, MYL6B, NFE2L2, SRPX2, TDRKH, TSR3,
INPP5F, ZNRF4, FNDC3A, NOTCH1, UBAP1, GPN1, STK38L, CAPRIN2, ZNF235, PTK7, RABGAP1, UBE2W, AZGP1P1, IRS2, WDR11, TMCC1, PPP2CB, ERCC8, ZNF112, MMP9, PLG, CXCL6, ICOSLG, THNSL2, IDUA,
C1orf54, PLXNA2, EFS, GRM6, TMEM47, EPS15, LPAR2, GRPR, MED16, CPAP, DDAH1, PLCL1, SMU1, PHGDH, RAP1GDS1, LDAH, HLA-DRB1, ZNF550

Low expression (549):
NUDT1, FAAP24, NFKBIE, TMEM109, PPIA, CSNK1G1, LOC254896, METTL1, RPA3, RFC4, PIK3R4, RPS6KB2, LDLRAP1, DND1, SMARCD2, FEN1, USP39, MAMLD1, TSR2, DGAT1, CCNF, TAF4, UBL4A, TNRC6B, SNRPE,
GNL1, MRGBP, CYREN, CENPC, HECTD4, SLC28A1, KIF2C, ZNF205, ECT2, ITPR3, HILPDA, SLC37A1, AKAP7, ING1, HTT, GAS7, ORC6, DSPP, DOCK9, MCM5, FRAT1, TMEM243, CDK5RAP1, YTHDF1, POLR3K,
NAB2, EFNA3, TPX2, TUBGCP4, ABCC4, GEMIN4, CENPN, NUP205, CIB1, KAT7, ALG8, DDX10, NEMP1, TTK, ADGRE5, DUT, ULBP2, ANAPC1, DPAGT1, CDC25B, KIF4A, RABIF, GOLPH3L, XRCC1, LSM3,
EFHD2, CRLF1, GEMIN6, NIF3L1, MCM2, METTL25B, ANKMY1, AURKA, CENPA, EIF2B5, CDC42SE1, DDX39A, RRM2, ITGB3BP, RNF113A, SNRPA1, NPHP4, MTRR, TMEM97, GINS1, SLC29A1, RACGAP1, DDX31, CHAF1B, CNOT9,
GJC2, MOGS, GFER, NDC1, TNFSF9, MAP3K11, DBF4, PSME4, SLC25A32, NDUFV2, CDC7, SNRPD2, SLC25A44, SLC12A9, ADCY3, CKS2, ATAD2, MDH1, CCDC30, RABL6, NSDHL, MCM4, MSH2, NCAPG2, TYMS,
BORA, INSIG1, SFTPC, PPT1, TARBP2, KNTC1, DALRD3, LRP8, SEC14L4, KIF22, FURIN, EXD3, PGM1, PCNA, AFF1, IFT25, ILRUN, FBXO34, NFKB1, AOAH, NEK7, PDHX, ADI1, ZWILCH, MTF1,
PIAS3, MRE11, EBP, ETS2, EIF4A3, SMYD5, POP7, TRANK1, MIA3, BCL7B, VPS13D, JADE2, GATA2, MAP2K3, ANXA11, AKAP1, ZNF106, IMP3, HAT1, CDC27, CCNA2, CLUH, CRADD, ATXN7, CSTF1,
MRPL17, PKP4, OXSM, HSPE1, CSE1L, SNRPC, CCNB1, CRYGA, MRM3, KIF20B, NUP98, ASB7, SMC2, DUSP2, KIF20A, GGCT, PKMYT1, NDUFS1, MRM2, APOL2, IMPDH1, DEPDC1, TUBG1, DUSP9, NUP160,
METTL13, DLGAP5, FANCG, BIRC7, MRPS18B, HMMR, CGA, PCTP, UVRAG, CYTH1, NFS1, ZNF473, LPAR1, CEP350, DCLRE1C, BIRC5, PPP1CC, CASP8, ZNF212, NDC80, NEK2, CHCHD3, LDLR, TOPBP1, RRM1,
ALAD, TACO1, ARAP1, EMC8, TCF15, ASPM, BTD, SPP2, TRIT1, KBTBD2, PRORP, SKAP2, HJURP, TBC1D15, MIPEP, SGSH, CDKN3, NR2C2, KIF18B, PLK1, RAD1, PPP2R5A, IDH3A, GPATCH8, ATP8B1,
MID2, CYP11A1, MFSD11, RHBDF2, AIFM1, PSMA2, GTF3C2, DTYMK, NCAPD3, TRIP13, GMPPA, SBNO2, NCOA6, RITA1, SAP130, TENT4A, H2AZ1, TUBGCP5, PRC1, QTRT2, BUB1B, GTF3C1, ZFP36, KPNA2, TRADD,
STRADA, PRPS2, USP1, TTLL4, ANKRD27, GINS2, MT1X, SPAG5, COPS3, MT2A, POLR2H, ZWINT, DONSON, POLD2, ADIPOR2, ELK1, HUNK, TUT1, AQR, PMM2, GTSE1, FSCN3, HSPA14, GMNN, ASXL2,
CENPM, SIPA1L3, MTHFD1, MKI67, SNRNP200, CDK1, CIT, ATF1, TACC3, NANS, WWP1, COQ3, GMPS, LDHA, RPA2, SLC26A6, TFIP11, PLCH2, NT5DC3, ESPL1, DTL, KIF14, MCM6, RPS6KA1, AK4,
CDR2, SMG8, MPHOSPH9, DNASE1L1, COG2, STX3, CKS1B, MUC3B, FOLR1, PTTG1, DBI, ATP5MC1, MTFR1, RFC2, ZMYND8, AACS, TGFBRAP1, SLC41A3, SMAD6, EPOR, CTNNAL1, CLTA, BUB1, PCLAF, VAMP7,
CENPS, P2RX4, AP1G2, TFDP1, KREMEN2, MRPL58, MCM10, UBR4, DHX8, NUP214, HAUS7, KRT38, SHCBP1, CCNB2, PRX, TTLL5, NUSAP1, NPM1, TMEM11, KIF23, AP3B1, GNA12, RRP7A, AURKB, DYNC2H1,
NUP153, SRPK1, EIF4H, PDE11A, ALPK3, ABITRAM, NHEJ1, CFAP298, CEP55, PTPN6, ZNF200, SOD1, PKNOX1, NET1, CTNNBL1, PPP3R1, GPN2, CELSR3, RFC3, ABHD10, FASTK, MCCC2, RBM41, CDC20, TICAM1,
GOLGB1, NUBP2, TRIB1, PRIM1, PPP1R12B, SMC1A, CLUHP3, YARS2, CRYBG3, TRAPPC8, SIX1, MIS18A, ING3, STAT1, SLK, ITCH, PLK4, ARIH1, HSD17B7, DNAJC2, COX17, EXO1, CENPF, HLA-DQB2, SP4,
EPB41L5, PSMG2, TMEM106C, DUSP7, CASQ2, MMP26, RNASET2, AMELY, CCT5, INTS8, MRPL34, NCAPD2, ACTL6A, SDHB, RNASEH2A, EIF4E2, HINFP, EGLN1, HMGXB4, OSTF1, DHCR24, ITGA9, PRPF3, UBE2C, LPIN2,
IPO9, PER1, NCR3, OSBP, C1S, FANCI, THOC6, CARMIL1, HOXB6, NUCB2, ENG, TESMIN, TUBGCP2, IL10RB, NCOA3, BAZ1B, FAM162A, IQSEC2, FOXM1, PLEKHF2, ABO, PARN, MAP6D1, MCM3, SPC25,
LAGE3, MAPK9, EHMT2, GSPT1, DYNC1H1, E2F8, NSD2, DAB1, ERC2-IT1, TREX2, BAZ2A, PBK, RAB29, NCAPG, MELK, PUDP, USE1, SLC31A1, H2BC12L, HSPH1, SQLE, LLGL2, TMEM177, DMXL2, COL16A1,
PSMB1, TMF1, PLD2, C14orf93, MEP1A, NAPG, COQ2, ZNF391, GABRD, HK2, NAE1, GML, DHODH, GSTO1, GLTP, ALG3, EIF3K, CTBS, UTP18, DIAPH2, MT1H, SLC28A3, SUZ12, ZC3HAV1, ICMT,
VAC14, NSMCE4A, ARHGAP15, SLC36A1, THOC7, HMGCR, GORASP2, HELZ, TMCC2, GNB5, FAM117A, CEP76, GGCX, TCFL5, NENF, PIAS1, MTX2, SPINK2, PTPN18, POP4, OCEL1, DEK, UCK2, PNP
